Organism: Mus musculus
Source: miEAA, NPInter precursor

microRNAs (5):
mmu-mir-125a mmu-mir-421 mmu-mir-200b mmu-mir-125b-1 mmu-mir-212

microRNA set: NONMMUG036686
